Organism: Mus musculus
Source: Rat Genome Database disease ontology annotations
Evidence codes: IMP mutant phenotype

Genes annotated directly (2):
- Cd40 (CD40 antigen): severity, IMP PMID:21360722
- Rnasel (ribonuclease L (2', 5'-oligoisoadenylate synthetase-dependent)): IMP PMID:27025250 | disease progression, IMP PMID:28003490

Disease: Animal Viral Hepatitis
INFLAMMATION of the LIVER in animals due to viral infection.
Identifier: DOID:9007899
Parent terms: is a viral hepatitis; is a Animal Hepatitis
